# Opacified paranasal sinuses

Organism: Homo sapiens
Source: Human Phenotype Ontology gene annotations

White appearance (radio-opaqueness) of a paranasal sinus on radiography.

Genes with this phenotype in their diseases (1):
- RNU4-2 (RNA, U4 small nuclear 2): neurodevelopmental disorder with hypotonia, brain anomalies, distinctive facies, and absent language (OMIM:620851, 2/45)

Identifier: HP:0034494
Synonyms: Paranasal sinuses opacification; Paranasal sinuses opacified
Parent terms: is a Abnormal paranasal sinus morphology
